# Senile Tremor

Organism: Homo sapiens
Source: Enrichr library DisGeNET
Set type: genes associated with a disease
Resource: https://www.disgenet.org

Genes (9):
CYP2D6 HTR1A ADRB2 ACHE SCN8A TRH ATP7A ADORA2A CHRM4
